response to resveratrol
Rattus norvegicus, Gene Ontology annotations

Any process that results in a change in state or activity of a cell or an organism (in terms of movement, secretion, enzyme production, gene expression, etc.) as a result of a resveratrol stimulus.

Identifier: GO:1904638
Parent terms: is a response to stilbenoid; is a response to oxygen-containing compound
Child terms with annotated genes: cellular response to resveratrol (5)
Aspect: biological process
Evidence codes: IEP expression pattern; ISO sequence orthology

Genes annotated directly (12):
- Srd5a1 (steroid 5 alpha-reductase 1): involved in, IEP PMID:28823883
- Kcnj8 (potassium inwardly-rectifying channel, subfamily J, member 8): acts upstream of or within, ISO
- Tnf (tumor necrosis factor): involved in, IEP PMID:37112606
- Rdh16 (retinol dehydrogenase 16): involved in, IEP PMID:28823883
- Hspd1 (heat shock protein family D (Hsp60) member 1): involved in, IEP PMID:16178011
- Atp5f1d (ATP synthase F1 subunit delta): involved in, IEP PMID:27874268
- Il6 (interleukin 6): involved in, IEP PMID:37112606
- Insr (insulin receptor): involved in, IEP PMID:25352008
- G6pc1 (glucose-6-phosphatase catalytic subunit 1): involved in, IEP PMID:27366200
- Kcnj11 (potassium inwardly-rectifying channel, subfamily J, member 11): acts upstream of or within, ISO
- Sirt1 (sirtuin 1): involved in, IEP PMID:23555824; IEP PMID:23747682
- Akr1c14 (aldo-keto reductase family 1, member C14): involved in, IEP PMID:28823883

Further genes annotated to more specific terms (4):
Ppargc1a, Aldh2, Serpine1, Ptges
